# SRGN

Organism: Homo sapiens
Source: Harmonizome dataset Pathway Commons Protein-Protein Interactions
Set type: interacting protein
Association: protein-protein associations from low-throughput or high-throughput protein-protein interaction data
Measurement: association by data aggregation

serglycin. This gene encodes a protein best known as a hematopoietic cell granule proteoglycan. Proteoglycans stored in the secretory granules of many hematopoietic cells also contain a protease-resistant peptide core, which may be important for neutralizing hydrolytic enzymes. This encoded protein was found to be associated with the macromolecular complex of granzymes and perforin, which may serve as a mediator of granule-mediated apoptosis. Two transcript variants, only one of them protein-coding, have been found for this gene. [provided by RefSeq, Jul 2010] (NCBI Entrez Gene Database, 5552)

Genes (16):
VCAN, MMP9, CEP70, PSRC1, PRF1, CRELD2, GZMB, CD44, ALB, SGTA, FHL3, UBR4, UBQLN4, CCL3, BAG6, PF4

Link: http://www.ncbi.nlm.nih.gov/gene/5552
